EGFR
Homo sapiens, miEAA, TransmiR Transcription factors precursor

microRNAs (3):
- hsa-mir-96
- hsa-mir-21
- hsa-mir-1-1
